Regulator: mmu-miR-323-3p
Species: Mus musculus
Database: RegNetwork

Targets (394):
1700006J14Rik, 4921539E11Rik, Abi1, Acsl6, Adam10, Adgrv1, Adipor1, Aff4, Aftph, AI597479, Akip1, Ankhd1, Ankrd40, Apc, App, Appl1, Arf6, Arhgap44, Arid1b, Armcx5, Arpp21, Arx, Atf1, Atf2, Atp11a,
Atp1b1, Atp2a2, Atrx, Azin2, B3glct, Baz2a, BC004004, BC021891, Bcas1, Bcl11a, Bcl2l11, Bcl6, Bptf, Btg2, C330018D20Rik, C80913, Cabs1, Cacna1c, Cacna2d1, Camta1, Cand1, Cavin2, Cblb, Cbx5, Ccdc117,
Ccdc60, Ccnc, Ccnd2, Cd200, Cd40, Cd86, Cdc27, Cdh1, Cdh7, Cdo1, Celf2, Cep70, Cggbp1, Clcn3, Clmn, Clock, Col12a1, Col27a1, Commd8, Cplane1, Creb1, Crisp4, Crtac1, Csnk1g3, Dach2,
Dbc1, Dcaf17, Dclre1b, Dcx, Ddx3y, Dhx9, Dip2c, Dnajb4, Dnajc6, Dstyk, Dync1i1, E2f8, Ebf3, Eda, Eed, Efna3, Eif1, Eif5, Ell2, Enox1, Eny2, Epc1, Ephb1, Erlec1, Etv3,
Ewsr1, Ezh2, Fam135a, Fam184b, Fam204a, Fbxw11, Fem1b, Flrt3, Fmr1, Fndc3b, Fnip1, Foxd1, Foxp1, Foxp2, Frs2, Fst, Fubp1, Fut9, G3bp2, Gad1, Garre1, Ggnbp2, Gja1, Gja6, Glce,
Gldc, Golim4, Golph3l, Gpatch8, Gpbp1, Gpc5, Gpm6a, Gpr150, Gramd1a, Grm7, Gsk3b, H1f4, Hccs, Hdc, Hdgfl3, Hectd2, Hells, Hipk1, Hmgn5, Hnrnpdl, Hnrnpk, Hoxd10, Htra1, Ift81, Igsf3,
Il13ra1, Il1rapl2, Ilf3, Insig2, Insyn2b, Invs, Irf2bpl, Itgam, Itgb1bp2, Itpr3, Ivl, Jakmip2, Jph3, Kalrn, Kcna1, Kcnmb2, Kif26a, Kitl, Klf3, Klhl18, Klhl6, Kras, Lca5, Lcorl, Lhfp,
Lmo7, Lrba, Lrp12, Lrrc4, Lrrn1, Ltf, Mab21l1, Macrod2, Madd, Magel2, Man1a, Map4k3, Mapkbp1, Marchf1, Marcksl1, Marf1, Mat2b, Matn2, Mb21d2, Mfsd2a, Mgat1, Mindy2, Mphosph6, Mrgprb1, Msl3,
Mtch2, Myef2, Mylip, Myt1l, Nap1l3, Ndn, Ndrg3, Nf1, Nfat5, Nfia, Nfib, Nktr, Nlk, Noazfp, Nol4, Nppc, Nrip1, Nrp2, Nrxn1, Nxnl2, Onecut2, Pak5, Pappa2, Pbrm1, Pbx3,
Pcbp1, Pcbp2, Pcdh17, Pcdh8, Pde4b, Pdzd2, Pdzrn3, Pex7, Pgr, Phc3, Phf12, Phf20, Phf20l1, Phf8, Pias3, Pign, Pik3r3, Pikfyve, Pja2, Plaa, Plekhm3, Plppr5, Pm20d1, Pnisr, Poli,
Pou4f2, Ppip5k1, Ppp1cb, Ppp1r10, Ppp4r2, Prkra, Prlr, Prmt2, Prr9, Psg17, Psg21, Psg27, Psmd14, Psme3, Ptbp2, Pten, Ptpmt1, Ptpn2, Ptpn9, Pum1, Qrfpr, Rad51c, Radx, Rap1gds1, Rassf1,
Rbbp6, Rbm27, Rbm38, Rbpj, Rc3h2, Rdx, Reck, Rnf145, Rnf214, Rnf34, Rock1, Rock2, Rps6ka6, Rpusd4, Rragb, Rsbn1, Rsbn1l, Rwdd2a, Ryk, Sall3, Sbno1, Scg2, Scg5, Senp7, Sertad2,
Sertad4, Setd7, Sh3gl3, Sh3rf1, Shtn1, Sirt1, Skida1, Slain1, Slc10a4, Slc10a6, Slc14a1, Slc25a16, Slc30a4, Slc30a7, Slc44a1, Slc6a14, Slco6d1, Slf2, Smad2, Smap1, Smc3, Snai2, Snrnp48, Snx27, Snx3,
Sos1, Sp4, Spink1, Spsb4, Spty2d1, Srek1ip1, Stk3, Stxbp5, Sumo1, Supt6, Synj2, Synpr, Tada2a, Tada3, Taf12, Tbl1xr1, Tcaim, Tcf4, Tenm4, Terb1, Tet2, Tex24, Timp3, Tlcd4, Tmeff2,
Tmpo, Tmx3, Tnfrsf11a, Tnfsf11, Tnr, Tnrc6a, Tnrc6b, Tpk1, Trappc10, Trim32, Trp63, Trps1, Tshz1, Tspan3, Tubgcp3, Txnl1, Ubap2, Ube2q1, Uhrf2, Ulk2, Usp33, Usp45, Vsnl1, Wdr44, Wdr45,
Wrnip1, Xkr4, Ykt6, Yod1, Zbtb11, Zbtb16, Zc3h7a, Zeb1, Zfhx3, Zfhx4, Zfp148, Zfp281, Zfp386, Zfp706, Zfp90, Zfp933, Zic2, Znrf3, Zzz3
